# polyphenol

Organism: Homo sapiens
Source: Harmonizome dataset GeneRIF Biological Term Annotations
Set type: biological term
Association: gene-biological term associations from literature-supported statements describing functions of genes
Measurement: association by literature curation

Members of the class of phenols that contain 2 or more benzene rings each of which is substituted by at least one hydroxy group. (Chemical Entities of Biological Interest Ontology, CHEBI_26195)

Genes (12):
TP53, FASLG, GSTT2, MAPT, AKT1, CTNNB1, IVL, SIRT1, ALDH1A3, ALOX5, DHFR, MAPK14
